Organism: Homo sapiens
Source: miEAA, GO Annotations indirect mature

microRNAs (10):
- hsa-miR-569
- hsa-miR-205-3p
- hsa-miR-3671
- hsa-miR-1277-5p
- hsa-miR-5011-5p
- hsa-miR-4795-3p
- hsa-miR-889-3p
- hsa-miR-335-5p
- hsa-miR-2053
- hsa-miR-607

microRNA set: zona pellucida receptor complex (GO:0002199)
